# GBX2 (gastrulation brain homeobox 2)

Organism: Homo sapiens
Source: RegNetwork

Targets (1):
- IL6 (interleukin 6)
